Organism: Caenorhabditis elegans
Source: GTRD 18.06 (part 2 of 2)
Method: at least one ChIP-seq meta-cluster of the factor in the promoter, -1000 to +100 bp from the transcription start site

Bound genes, continued:
ints-9, inx-12, inx-13, ipgm-1, ipla-2, ipla-6, irg-2, islo-1, isp-1, isw-1, itsn-1, ivd-1, ivns-1, JC8.17, jhdm-1, jmjd-1.2, jmjd-4, jph-1, jtr-1, jun-1, K01A2.10, K01G5.10, K01G5.11, K02A11.10, K02A11.6,
K02A11.7, K02A11.9, K02A4.13, K02A4.4, K02A4.8, K02A4.t1, K02A6.3, K02B12.11, K02B12.t1, K02C4.2, K02C4.7, K02C4.8, K02D10.8, K02D7.8, K02D7.t1, K02E2.11, K02F2.11, K02F2.5, K02F2.8, K03B8.18, K03B8.t1, K03C7.10, K03C7.11, K03E5.6, K04C1.2,
K04C2.10, K04C2.11, K04C2.t1, K04C2.t3, K04D7.17, K04F10.3, K04F10.7, K04G2.15, K04G7.1, K04H4.12, K05C4.7, K06A4.13, K06A4.t1, K06A9.2, K06A9.3, K06H7.2, K07A1.19, K07A1.t1, K07A9.5, K07B1.7, K07C10.2, K07C10.6, K07C10.t1, K07C5.11, K07C5.13,
K07C5.3, K07D4.2, K07E12.6, K07E3.4, K08B12.6, K08B12.7, K08B5.2, K08D12.3, K08E5.10, K08E7.11, K08E7.t1, K08F11.7, K08F4.14, K08F4.3, K08H10.14, K09A11.10, K09A11.t1, K09C8.11, K09C8.t1, K09D9.1, K09E9.4, K09E9.9, K10B2.4, K10B3.5, K10C3.10,
K10C3.13, K10C3.5, K10D2.5, K10H10.11, K10H10.14, K11D2.4, K11D5.2, K11E4.10, K11E4.7, K11E4.9, K11E4.t6, K11H12.12, K11H12.13, K11H12.8, K11H12.t1, K11H3.11, K11H3.9, K11H3.t2, K12F2.3, K12F2.4, K12H4.5, kars-1, kbp-3, kbp-4, kel-1,
kgb-1, kin-1, kin-3, kle-2, klp-11, klp-13, klp-18, knl-1, knl-2, knl-3, kup-1, larp-1, larp-5, lbp-2, lbp-3, lbp-9, ldh-1, lea-1, lec-1, lec-4, lec-5, lelo-4, lem-2, lem-4, lep-2,
let-504, let-607, let-721, let-858, let-92, lev-9, lgg-1, lgg-2, lgg-3, lhgd-1, lias-1, lido-7, lim-8, lin-13, lin-23, lin-28, lin-35, lin-36, lin-38, lin-40, lin-45, lin-46, lin-49, lin-5, lin-53,
lin-54, lin-59, lin-66, lin-7, lin-9, linc-103, linc-105, linc-108, linc-118, linc-131, linc-143, linc-153, linc-2, linc-27, linc-50, linc-60, linc-78, linc-81, linc-84, linc-91, linc-92, lit-1, LLC1.120, lmn-1, lmp-1,
lntl-1, lpd-2, lpd-6, lpd-7, lpd-9, lrk-1, lsm-1, lst-5, lst-6, lsy-12, lsy-13, lsy-2, ltd-1, M01E5.t1, M01H9.3, M01H9.6, M02F4.t1, M02F4.t2, M03C11.3, M04B2.11, M04B2.12, M04F3.4, M106.6, M117.1, M117.11,
M117.12, M163.12, M163.13, M163.15, M163.19, M18.11, M18.12, M28.13, M57.3, M57.t1, M60.4, M60.6, M88.10, maa-1, mab-20, maco-1, madf-11, madf-8, mak-2, malt-1, mans-1, mans-3, maph-1.1, mars-1, mask-1,
math-33, mboa-3, mboa-7, mcm-10, mcm-2, mcm-3AP, mcm-7, mcrs-1, mdf-2, mdh-1, mdt-18, mdt-19, mdt-22, mdt-6, mdt-9, mec-6, meic-1, mekk-3, mel-26, mel-46, memb-1, mep-1, mes-2, met-1, metl-1,
mev-1, mex-1, mfsd-13.1, mgrn-1, mics-1, micu-1, mif-1, mif-3, mif-4, mig-22, mig-38, mig-5, mir-1, mir-1831, mir-2213, mir-2214, mir-229, mir-253, mir-353, mir-354, mir-392, mir-47, mir-4920, mir-4929, mir-4936,
mir-53, mir-5549, mir-5595, mir-64, mir-65, mir-72, mir-73, mir-74, mir-79, mir-8186.2, mir-90, misc-1, mlc-2, mlk-1, mma-1, mmad-1, mmcm-1, moag-4, mob-3, mog-4, mom-1, mppb-1, mpz-3, mrck-1, mrg-1,
mrp-2, mrp-5, mrpl-12, mrpl-15, mrpl-17, mrpl-23, mrpl-28, mrpl-37, mrpl-45, mrpl-47, mrpl-49, mrpl-55, mrpl-9, mrpr-1, mrps-21, mrps-35, mrps-7, mrt-2, msra-1, mtch-1, mtcu-2, mtg-1, mtm-3, mtss-1, mup-2,
mut-15, mvb-12, myrf-1, myrf-2, nac-3, nap-1, nas-10, natb-1, natc-1, nath-10, nbet-1, ncs-2, ncs-4, ndab-2, ndc-80, ndk-1, ndua-2, ndua-8, ndub-3, ndub-8, nduc-2, nduf-11, nduf-2.2, nduf-7, nduf-9,
nduv-3, nep-25, nep-26, nex-1, nfi-1, nfx-1, nfya-1, ngat-1, nhl-2, nhl-3, nhr-104, nhr-131, nhr-132, nhr-135, nhr-142, nhr-190, nhr-202, nhr-237, nhr-238, nhr-255, nhr-256, nhr-28, nhr-32, nhr-35, nhr-40,
nhr-47, nhr-48, nhr-49, nhr-50, nhr-56, nhr-58, nhr-64, nhr-66, nhr-68, nhr-85, nhr-87, nhr-90, nhx-5, nifk-1, nipi-3, nmat-2, nog-1, nol-10, nol-56, nol-58, nola-3, nos-3, npp-1, npp-12, npp-14,
npp-15, npp-18, npp-19, npp-3, npp-6, npp-7, npp-8, npp-9, nprt-1, nra-2, nrde-2, nrsn-1, nsf-1, nspc-17, nsph-1.2, nstp-10, nsun-1, nta-1, ntl-11, ntl-2.1, ntl-4, nucb-1, num-1, nuo-1, nurf-1,
nxf-1, nxt-1, oac-54, oac-7, oaz-1, obr-4, oga-1, orc-5, osgn-1, ost-1, ostb-1, ostf-4, otub-1, otub-2, paa-1, pab-1, pab-2, pabp-2, paf-2, pak-2, pals-22, panl-2, panl-3, paqr-1, par-2,
par-5, pas-3, pas-4, pat-10, patr-1, pbs-1, pbs-2, pbs-3, pbs-4, pccb-1, pcf-11, pcn-1, pcrg-1, pde-12, pde-6, pdhk-2, pdi-2, pdi-3, pdi-6, pdr-1, pdtf-1, pdzd-8, peb-1, pek-1, penr-1,
pes-9, pfd-1, pfd-3, pfs-2, pghm-1, pgk-1, phaf-1, phb-1, phb-2, phip-1, phm-2, pho-11, picd-1, pie-1, pif-1, pifk-1B, pigm-1, piit-1, pik-1, pinn-1, pir-2, pisy-1, pix-1, pkc-3, pkg-2,
pkhm-2, plc-4, pld-1, plin-1, plp-1, plp-2, plrg-1, pmlr-1, pms-2, pola-1, pold-1, pole-1, polh-1, popl-7, ppfr-1, pph-4.1, ppk-1, ppk-3, ppm-1.A, ppm-1.H, ppm-2, pqbp-1.2, pqn-20, pqn-21, pqn-42,
pqn-48, pqn-51, pqn-70, pqn-71, pqn-80, pqn-87, praf-3, prcc-1, prel-3, pri-2, prmt-1, prp-19, prp-40, prp-8, prx-19, psf-2, ptl-1, ptr-24, ptrn-1, puf-9, pus-1, pvf-1, pyk-1, pyr-1, qars-1,
R01B10.7, R01H2.8, R01H5.2, R01H5.t1, R03G5.6, R03G8.4, R04A9.t1, R04D3.t2, R04D3.t3, R04E5.8, R04E5.9, R04F11.2, R04F11.5, R04F11.t1, R05D7.2, R05F9.14, R05G6.4, R05G6.5, R05H5.3, R06C1.10, R06C1.4, R06C1.8, R07E4.3, R07E4.5, R07E5.16,
R07E5.17, R07G3.12, R07G3.16, R08D7.4, R08D7.8, R08F11.4, R10E11.10, R11.t1, R11.t2, R11.t3, R11E3.1, R11F4.1, R11H6.2, R12C12.13, R12C12.6, R12E2.13, R12E2.17, R13A5.16, R13A5.7, R13G10.5, R13H4.2, R144.16, R151.1, R151.11, R151.12,
R151.14, R160.11, R186.3, R186.8, R193.2, R31.2, R31.4, rab-11.1, rab-18, rab-19, rab-3, rab-5, rab-7, rab-8, rabi-1, rabr-1, rack-1, rad-23, rad-51, rad-54.L, rad-54.L2, rae-1, ragc-1, ran-1, ran-5,
rars-1, ras-2, rbc-1, rbc-2, rbd-1, rbf-1, rbg-1, rbg-2, rbg-3, rbm-12, rbm-3.1, rbm-3.2, rbm-39, rbm-5, rbm-7, rbpl-1, rbr-2, rcat-1, rcor-1, rde-10, rde-3, rec-1, rfc-4, rfgp-1, rga-1,
rga-2, rgef-1, rgr-1, rgs-1, rgs-5, rgs-6, rhy-1, ric-19, ric-3, riok-3, rme-4, rme-8, rmh-2, rncs-1, rnf-1, rnf-121, rnp-6, rnr-1, rnt-1, rocf-1, rom-4, romo-1, rop-1, rpa-2, rpb-10,
rpb-11, rpb-3, rpb-4, rpb-8, rpc-1, rpl-10a, rpl-11.1, rpl-11.2, rpl-12, rpl-13, rpl-14, rpl-15, rpl-17, rpl-18, rpl-18A, rpl-19, rpl-21, rpl-22, rpl-23, rpl-23A.2, rpl-24, rpl-26, rpl-27A, rpl-28, rpl-29,
rpl-3, rpl-30, rpl-31, rpl-32, rpl-34, rpl-35, rpl-35A, rpl-36, rpl-36A, rpl-37.1, rpl-37A, rpl-38, rpl-39, rpl-4, rpl-41.2, rpl-5, rpl-6, rpl-7, rpl-7A, rpl-8, rpl-9, rplp-2.1, rplp-2.2, rpn-12, rpn-13,
rpn-3, rpn-5, rpn-6.1, rpn-7, rpn-9, rpr-1, rps-10, rps-11, rps-12, rps-13, rps-14, rps-15, rps-15A, rps-17, rps-19, rps-20, rps-21, rps-23, rps-24, rps-25, rps-26, rps-27, rps-27A, rps-28, rps-29,
rps-3, rps-3A, rps-4, rps-5, rps-6, rps-7, rps-9, rpsa-1, rpt-1, rpt-2, rpt-6, rpy-1, rskn-1, rskn-2, rsl-24D1, rsp-1, rsp-2, rsp-3, rsp-5, rsp-6, rsp-7, rsr-1, rsr-2, rte-1, rte-2,
rtw-6, rund-1, ruvb-2, sac-2, sam-4, san-1, sar-1, sars-1, sas-4, sas-5, sas-6, sav-1, sax-1, sax-7, scav-3, scc-1, scc-2, scc-3, scd-1, sco-1, scpl-3, scpr-1, scyl-1, sdc-2, sde-2,
sdha-1, sdhd-1, sdz-1, sec-15, sec-16A.2, sec-22, sec-24.1, sec-3, sec-61.B, sec-61.G, sec-62, seip-1, sek-3, sel-10, sel-9, serp-1.1, serp-1.2, set-16, set-21, set-26, set-4, sft-4, sftd-3, sfxn-1.5, sgt-1,
simr-1, sir-2.2, ska-3, slc-17.2, slc-25A42, sld-2, slmp-1, slr-2, sls-2.2, sls-2.4, sls-2.8, sls-2.9, sma-9, smap-1, smc-4, smc-5, smc-6, smg-1, smg-2, smgl-1, smk-1, smo-1, smp-2, smr-1, sms-2,
smu-1, sna-3, snb-1, snf-6, snfc-5, snpc-4, snr-2, snr-3, snr-4, snr-6, snrp-3, snrp-40.1, snt-2, snu-13, snu-23, snu-66, snx-1, snx-3, soc-1, sod-4, sop-2, sop-3, sor-3, spas-1, spat-1,
spat-3, spc-1, spcs-2, spd-5, spds-1, spe-17, spe-48, spg-7, spgt-1, sph-1, spig-18, spin-4, spp-10, spp-15, spp-22, spr-2, sqd-1, sqrd-1, sqv-3, sqv-6, srd-35, sre-23, srh-269, sri-5, srlf-36,
srp-7, srpr-2.2, srrt-1, srw-7, srw-85, srz-42, ssb-1, sta-1, stau-1, stc-1, sti-1, stn-1, str-12, strm-1, sucl-1, suco-1, suds-3, sup-1, sup-17, sup-35, sup-37, sup-39, sup-5, sup-7, supr-1,
swp-1, sws-1, swsn-1, swsn-3, swsn-7, syf-2, sym-3, sym-4, syp-2, sys-1, syx-5, szy-20, T01B6.8, T01B6.9, T01G1.2, T01G1.6, T01G1.7, T01H3.8, T02E1.9, T03E6.t1, T03F7.14, T03F7.8, T03G6.5, T03G6.t1, T04A8.17,
T04A8.8, T04C12.11, T04C12.18, T04C12.22, T04C12.24, T04C12.25, T04C12.27, T04C12.29, T04C12.31, T04D3.t4, T04F8.2, T05C7.3, T06C12.16, T06D8.12, T06D8.9, T06E8.2, T06G6.13, T06G6.15, T07A9.12, T07A9.15, T07E3.4, T07F10.3, T07F8.4, T07H6.t2, T08B2.13,
T08B2.t1, T08B6.64, T09A5.18, T09B4.t1, T09B4.t2, T09B9.4, T09F3.2, T09F3.6, T10B11.6, T10B5.13, T10B5.3, T10B5.4, T10B9.11, T10B9.12, T10C6.15, T10E9.2, T10E9.8, T11G6.2, T12A7.12, T12A7.6, T12D8.9, T13C5.6, T13H2.6, T13H2.8, T13H2.9,
T13H5.1, T14B4.17, T14B4.3, T14B4.t1, T14F9.13, T14F9.16, T14F9.19, T14F9.2, T14F9.t1, T14G11.1, T15B12.t1, T16D1.t1, T18D3.1, T18D3.9, T18D3.t1, T19A6.1, T19C3.11, T19E7.25, T19E7.29, T20B12.12, T20B12.3, T20D4.13, T20F10.2, T20F7.1, T21B4.18,
T21B4.t1, T21G5.7, T22A3.11, T22A3.t1, T22C1.1, T22C1.11, T22C1.12, T22C1.17, T22E5.10, T22E5.6, T22F3.2, T23F1.8, T23F1.9, T23F1.t2, T23F11.10, T23F6.3, T23G4.127, T23H2.3, T24A11.7, T24A11.8, T24B8.12, T24B8.22, T24B8.7, T24D8.14, T24H10.11,
T24H7.6, T25C12.7, T25E4.3, T25E4.t1, T26A8.4, T26A8.6, T26C11.10, T26C11.9, T26C11.t1, T26E3.13, T26E3.4, T26G10.1, T27A3.12, T27A3.9, T27A8.8, T27D1.4, T27E9.2, T27F7.8, T28B4.14, T28B4.t1, T28B8.1, T28C12.8, T28C6.8, T28D6.10, T28D6.13,
T28D6.15, T28D6.5, T28F4.1, taf-10, taf-11.1, taf-12, taf-3, taf-6.2, tag-10, tag-124, tag-196, tag-243, tag-266, tag-267, tag-280, tag-281, tag-294, tag-30, tag-325, tag-340, tag-353, tag-52, tank-1, tars-1, tasp-1,
tatn-1, tba-2, tbb-2, tbc-1, tbc-11, tbc-14, tbcd-1, tdpt-1, teg-1, tent-5, test-1, tex-2, tfg-1, thoc-5, thoc-7, thum-1, tiar-1, tif-1A, tig-2, tim-1, timm-17B.1, timm-23, tin-44, tin-9.1, tipn-1,
tkt-1, tlp-1, tmbi-4, tmed-10, tmem-107, tnt-2, toca-1, tomm-20, top-2, tos-1, tpan-1, tram-1, trap-1, trap-2, trap-3, trap-4, tre-1, trm-1, trm-2A, trr-1, try-3, try-5, tsn-1, tsp-12, tsp-16,
tsp-21, tspo-1, tsr-2, ttb-1, ttc-36, ttc-4, ttc-5, ttc-7, ttn-1, ttr-16, ttr-23, ttr-45, ttr-6, tts-1, ttx-7, tub-2, tufm-1, twf-2, twk-13, twk-5, txt-14, txt-5, uaf-2, uba-5, ubc-12,
ubc-18, ubc-25, ubc-3, ubc-6, ubc-7, ubc-9, ubl-5, ubq-2, ubql-1, ubr-4, ubxn-1, ubxn-2, ucr-2.1, ucr-2.2, ufd-2, ufd-3, uggt-1, ugt-13, ugt-20, ugt-26, ugt-48, ugt-50, ulp-2, umps-1, unc-108,
unc-11, unc-120, unc-14, unc-15, unc-16, unc-18, unc-26, unc-33, unc-40, unc-50, unc-54, unc-69, unc-76, unc-80, unc-84, unc-85, unc-94, unc-98, uncp-18, uri-1, use-1, usp-3, usp-4, usp-48, usp28,
uvs-1, vab-10, vamp-8, vbh-1, VF15C11L.1, VF15C11L.2, vha-1, vha-10, vha-12, vha-13, vha-14, vha-15, vha-3, vha-8, vig-1, vpat-1, vpr-1, vps-32.1, vps-33.1, vps-37, vps-45, vps-50, vps-51, vps-60, vps-72,
vwa-8, W01A11.7, W01A8.2, W01C8.13, W01C8.5, W01C9.6, W01D2.3, W01D2.9, W01G7.4, W02C12.4, W02D9.2, W02G9.7, W02G9.t2, W02H3.t1, W03C9.11, W03C9.5, W03C9.9, W03C9.t1, W03F8.4, W03G11.t1, W03H9.2, W04B5.3, W04B5.5, W04C9.2, W04C9.6,
W04D2.14, W04D2.7, W05B2.8, W05B5.1, W05H12.4, W05H7.1, W06B11.7, W06B11.8, W06H8.10, W06H8.11, W06H8.9, W07E6.5, W08E12.7, W08E3.4, W08G11.6, W09C5.9, W09D10.5, W09D6.t1, W09D6.t2, W09G10.t1, wapl-1, WBGene00017915, WBGene00195249, wdr-23, wee-1.3,
wht-3, wht-7, wip-1, wrt-3, wshc-2, wts-1, wve-1, wwp-1, xbp-1, xbx-9, xdh-1, xnd-1, xpo-1, Y104H12A.t1, Y105C5B.t1, Y105C5B.t4, Y106G6D.5, Y106G6E.7, Y110A2AL.t2, Y110A7A.24, Y111B2A.12, Y111B2A.34, Y116A8C.30, Y116A8C.50, Y116A8C.9,
Y119D3B.12, Y15E3A.13, Y15E3A.8, Y17G7B.18, Y17G9B.5, Y22D7AL.10, Y24D9A.10, Y24D9A.6, Y24D9A.7, Y24D9A.9, Y24F12A.1, Y25C1A.8, Y34D9A.8, Y37A1B.334, Y37A1B.t1, Y37B11A.3, Y37E11AL.3, Y37E11C.3, Y37E3.20, Y37E3.21, Y37E3.22, Y37E3.27, Y37E3.29, Y38A10A.10, Y38A10A.8,
Y38E10A.22, Y38E10A.24, Y38E10A.t1, Y38F2AL.10, Y38F2AL.12, Y38F2AL.8, Y38F2AR.14, Y38F2AR.16, Y39A1A.21, Y39A1A.22, Y39A1A.28, Y39A1A.29, Y39A1A.t1, Y39A3CL.7, Y39B6A.43, Y39B6A.5, Y39B6A.70, Y39B6A.t9, Y39C12A.9, Y39E4B.6, Y39G10AR.11, Y39G8B.2, Y40C5A.16, Y40C5A.17, Y41C4A.11,
Y41C4A.23, Y41C4A.24, Y41C4A.9, Y41D4A.4, Y41D4A.6, Y41D4A.7, Y41D4B.4, Y41E3.1, Y41E3.459, Y41E3.7, Y41E3.8, Y41G9A.10, Y41G9A.5, Y43B11AR.7, Y43E12A.6, Y43F4A.5, Y43F4A.t1, Y43F8B.2, Y43F8C.22, Y43F8C.3, Y44A6C.1, Y44A6C.4, Y45F10B.13, Y45F10D.7, Y45G12B.2,
Y45G5AM.3, Y46E12BL.2, Y46G5A.18, Y46G5A.40, Y46H3D.9, Y47D3A.1, Y47G6A.14, Y47H9C.14, Y47H9C.8, Y48A6B.3, Y48A6C.4, Y48B6A.18, Y48B6A.23, Y48C3A.20, Y48C3A.25, Y48G8AL.13, Y48G8AL.17, Y48G8AL.18, Y48G8AL.19, Y49E10.16, Y49E10.21, Y49E10.32, Y49E10.t1, Y4C6B.3, Y4C6B.t1,
Y50D4C.10, Y50D4C.5, Y50D4C.9, Y51A2D.28, Y51H4A.939, Y53C10A.17, Y53C10A.18, Y53C12B.1, Y53F4B.11, Y53F4B.47, Y53F4B.48, Y53F4B.54, Y53F4B.9, Y54E10A.10, Y54F10BM.9, Y54G11A.17, Y54G11A.7, Y54G2A.26, Y54G2A.58, Y55B1BL.1, Y55F3AM.9, Y55F3AR.2, Y55F3BR.1, Y55F3BR.17, Y55F3BR.18,
Y55F3BR.9, Y56A3A.31, Y56A3A.33, Y57A10A.38, Y57E12AL.1, Y57E12AL.6, Y57G11C.1135, Y57G11C.1136, Y57G11C.1146, Y57G11C.22, Y57G11C.3, Y57G11C.33, Y57G11C.5, Y57G11C.t1, Y58A7A.3, Y58A7A.5, Y59A8B.12, Y59A8B.24, Y59A8B.37, Y59C2A.3, Y59E1B.5, Y59E1B.t2, Y59E9AL.36, Y5F2A.3, Y62E10A.20,
Y62F5A.12, Y65B4BR.10, Y67A10A.14, Y67D8C.16, Y67H2A.2, Y69A2AR.t2, Y69E1A.15, Y69E1A.9, Y71A12B.30, Y71A12B.31, Y71F9AL.19, Y71F9AL.21, Y71F9AL.9, Y71F9AM.7, Y71G10AR.5, Y71G12B.30, Y71G12B.37, Y71H10A.4, Y71H2AM.20, Y71H2AM.3, Y73B6BL.282, Y73B6BL.283, Y73B6BL.284, Y73B6BL.t1, Y73E7A.1,
Y73F8A.1160, Y73F8A.1162, Y74C9A.6, Y75B8A.23, Y75B8A.31, Y77E11A.7, Y7A9D.62, Y7A9D.63, Y7A9D.65, Y7A9D.t2, Y81G3A.1, Y82E9BL.12, Y82E9BR.27, Y82E9BR.3, Y82E9BR.30, Y87G2A.1, Y87G2A.16, Y87G2A.18, Y92H12BR.2, Y92H12BR.3, Y94H6A.3, Y94H6A.5, Y95B8A.6, Y97E10AL.4, Y97E10AR.1,
Y97E10AR.6, Y97E10C.1, yju-2, ymel-1, zak-1, ZC13.1, ZC247.2, ZC247.6, ZC328.5, ZC410.9, ZC412.t2, ZC449.10, ZC449.t1, ZC455.t1, ZC47.8, ZC477.15, ZC477.4, ZC504.15, ZC506.1, ZC8.6, zfp-1, zfp-3, zfr-1, zig-7, zip-1,
zip-2, zip-4, zip-9, zipt-1, zipt-11, zipt-7.1, zipt-9, ZK1248.21, ZK1290.22, ZK1290.5, ZK1307.1, ZK1321.4, ZK154.4, ZK154.5, ZK265.10, ZK285.2, ZK287.11, ZK287.7, ZK484.11, ZK546.18, ZK563.8, ZK563.t1, ZK593.13, ZK593.14, ZK6.8,
ZK617.11, ZK617.8, ZK622.4, ZK622.8, ZK622.t1, ZK632.15, ZK637.14, ZK643.9, ZK678.11, ZK678.t1, ZK688.5, ZK697.16, ZK783.8, ZK783.t1, ZK792.10, ZK816.3, ZK816.8, ZK816.9, ZK822.t1, ZK829.13, ZK899.9, ZK899.t1, ZK970.11, ZK973.1, ZK973.11,
ZK994.7, ZK994.t2, znf-598, ztf-17, ztf-3, ztf-7, ztf-9, zyg-1

Factor: nhr-129 (Nuclear Hormone Receptor family)
